Organism: Mus musculus
Source: miEAA, miRTarBase mature

microRNAs (1):
- mmu-miR-501-5p

microRNA set: Gk
